Gene set: 46 XX testicular disorder of sex development
Species: Homo sapiens
Database: Enrichr library Rare Diseases AutoRIF ARCHS4 Predictions
Set type: genes associated with a disease
Resource: https://amp.pharm.mssm.edu/geneshot/

Genes (200):
FOXL2, TUBA3D, SIGLEC11, KCNK3, RP11-402G3.3, AHSG, SQLE, ZFAND5, SLC23A2, AMH, TUBA3C, APOE, NR5A1, DHCR7, CXorf51B, C11orf96, MRO, IGF2BP2, IDH1, TMEM247, NRK, ELP1, MST1P2, CST13P, LMBR1L,
TNXA, AVPR1A, GREB1, TMEM245, MERTK, MC2R, CR848007.2, MST1, RP5-937E21.8, C7, TPTE, DENND2B, EPHX1, C16orf82, NPC1, TBX3, A2M, APOA2, CYP11A1, CYP17A1, IHH, ITIH2, HSD3B2, SNTB1, WT1,
CCDC179, INHBB, POR, AMHR2, MAGEB3, SEMA4G, FSHR, HS2ST1, GNRHR, RNASE4, CYP21A2, APOB, MST1L, ARHGEF40, RP11-23J9.7, GNS, ABCC2, RBP1, GLDC, CFI, FOXO4, TGFBR3, CDIPTOSP, RP11-903H12.5, RP11-1223D19.1,
AS3MT, F2, MOV10, CACHD1, TRPC5OS, TAB3, MYO7A, XX-FW81066F1.2, GATA5, HSD11B1, STAR, RGN, OBSL1, FOSL2, SERPINF1, ACSS3, FREM2, DHH, TSPAN6, SLC47A1, ACSL4, GRAMD1B, EMILIN3, H2AC1, C4B,
ASGR2, COL2A1, ZMYM3, CITED1, SMARCA1, GS1-600G8.4, GALC, REEP6, SOAT1, NEDD9, GATA6, FDX1, HS6ST1, QPRT, H3-4, TM7SF2, SLC16A9, H2BC1, RP11-119J18.1, PRKAR2B, PPP1R2B, COL27A1, MATR3, FATE1, CYP11B1,
GATA4, SMIM10L2A, MAP3K15, BRPF3, PHKA2, ABCA1, SULT2A1, MAP3K5, UBXN8, GASK1B, RP11-844P9.2, ADAM7, FDXR, ZNF518A, CCDC183, C2CD2, LYVE1, ISM2, SCAP, SERPINF2, DUSP9, MGARP, SMLR1, LDLR, HSFX2,
DCAF8L2, GSTA1, TMEM97, FLVCR2, PEG3, HSPG2, PROS1, CES5AP1, RP1-172N19.1, PLAC1, ALDH3A2, SERPINA5, RP11-215A19.2, TRIM24, SMO, INHA, SH3PXD2B, AOX1, C4A, ST3GAL4, LIAT1, RHOU, AC006116.14, ETV4, SCARB1,
RYK, MSI2, TUBA3E, ASGR1, ITGA9, SERPIND1, GS1-259H13.13, MBNL3, ZNF275, AGT, COBLL1, CFAP99, SPG7, PDGFD, CCDC180, RP11-322N21.2, TMEM26, CATSPERZ, DHCR24, RNF215, AMBP, FGFR4, KCNQ1, CIMIP2B, FAM236A
